Organism: Homo sapiens
Source: miEAA, miRWalk GO mature

microRNAs (210):
hsa-miR-196a-5p, hsa-miR-590-3p, hsa-miR-499a-5p, hsa-miR-652-3p, hsa-miR-183-5p, hsa-miR-99a-3p, hsa-miR-361-5p, hsa-miR-135b-5p, hsa-miR-204-5p, hsa-let-7c-5p, hsa-miR-146b-5p, hsa-miR-100-5p, hsa-miR-155-5p, hsa-miR-877-3p, hsa-miR-421, hsa-miR-935, hsa-miR-454-3p, hsa-miR-1229-3p, hsa-miR-320a-3p, hsa-let-7e-5p, hsa-miR-93-5p, hsa-miR-346, hsa-miR-200b-3p, hsa-miR-98-5p, hsa-miR-25-3p,
hsa-miR-425-5p, hsa-miR-30a-5p, hsa-miR-221-3p, hsa-let-7b-5p, hsa-miR-628-5p, hsa-miR-30b-5p, hsa-miR-141-3p, hsa-miR-192-5p, hsa-miR-181d-5p, hsa-miR-92a-3p, hsa-miR-1226-3p, hsa-miR-766-3p, hsa-miR-532-3p, hsa-miR-375-3p, hsa-miR-505-3p, hsa-miR-342-3p, hsa-miR-137-3p, hsa-miR-34b-5p, hsa-miR-195-5p, hsa-miR-122-5p, hsa-miR-96-5p, hsa-miR-148a-3p, hsa-miR-423-5p, hsa-miR-7-5p, hsa-miR-1301-3p,
hsa-miR-30c-2-3p, hsa-miR-197-3p, hsa-miR-340-5p, hsa-miR-129-5p, hsa-miR-208a-3p, hsa-miR-145-5p, hsa-miR-1268a, hsa-miR-181b-5p, hsa-miR-19b-3p, hsa-miR-99b-5p, hsa-miR-1180-3p, hsa-miR-24-3p, hsa-miR-138-5p, hsa-miR-32-5p, hsa-miR-625-5p, hsa-miR-193b-3p, hsa-miR-148b-3p, hsa-miR-130b-3p, hsa-miR-320b, hsa-miR-1260b, hsa-miR-326, hsa-miR-708-5p, hsa-let-7d-5p, hsa-miR-374b-5p, hsa-miR-542-5p,
hsa-miR-423-3p, hsa-miR-484, hsa-miR-139-5p, hsa-miR-181a-5p, hsa-miR-1225-3p, hsa-miR-20a-5p, hsa-miR-124-3p, hsa-miR-185-5p, hsa-miR-328-3p, hsa-miR-206, hsa-miR-378a-3p, hsa-miR-1913, hsa-miR-1236-3p, hsa-miR-5787, hsa-miR-330-5p, hsa-miR-769-3p, hsa-miR-17-3p, hsa-miR-92b-3p, hsa-miR-18a-5p, hsa-miR-342-5p, hsa-miR-214-3p, hsa-miR-194-5p, hsa-miR-1914-5p, hsa-miR-218-5p, hsa-miR-22-3p,
hsa-miR-671-5p, hsa-miR-1296-5p, hsa-miR-15a-5p, hsa-miR-363-3p, hsa-miR-101-3p, hsa-miR-335-5p, hsa-miR-30c-5p, hsa-miR-99a-5p, hsa-miR-198, hsa-miR-744-5p, hsa-let-7a-5p, hsa-miR-532-5p, hsa-miR-30a-3p, hsa-miR-331-3p, hsa-miR-330-3p, hsa-miR-186-5p, hsa-miR-146a-5p, hsa-miR-223-3p, hsa-miR-31-5p, hsa-miR-126-3p, hsa-miR-33a-5p, hsa-miR-10a-5p, hsa-miR-424-5p, hsa-miR-140-3p, hsa-miR-874-3p,
hsa-miR-16-5p, hsa-miR-760, hsa-miR-130a-3p, hsa-miR-302c-3p, hsa-miR-132-3p, hsa-miR-9-5p, hsa-miR-103a-3p, hsa-miR-18a-3p, hsa-miR-15b-5p, hsa-miR-372-3p, hsa-miR-378a-5p, hsa-miR-134-5p, hsa-miR-144-3p, hsa-miR-615-3p, hsa-miR-29c-3p, hsa-miR-324-3p, hsa-miR-222-3p, hsa-miR-200a-3p, hsa-miR-4324, hsa-miR-3200-3p, hsa-miR-376a-3p, hsa-miR-1307-3p, hsa-miR-140-5p, hsa-miR-19a-3p, hsa-miR-142-5p,
hsa-miR-125a-5p, hsa-miR-21-5p, hsa-miR-210-3p, hsa-miR-215-5p, hsa-miR-27b-3p, hsa-miR-153-3p, hsa-miR-203a-3p, hsa-miR-106b-3p, hsa-let-7a-3p, hsa-miR-200c-3p, hsa-miR-26b-5p, hsa-miR-361-3p, hsa-miR-324-5p, hsa-miR-1292-5p, hsa-miR-10b-5p, hsa-miR-23b-3p, hsa-miR-383-5p, hsa-miR-1-3p, hsa-miR-34c-5p, hsa-miR-605-5p, hsa-miR-491-5p, hsa-let-7f-5p, hsa-miR-17-5p, hsa-miR-376a-5p, hsa-miR-10a-3p,
hsa-miR-150-5p, hsa-miR-125b-2-3p, hsa-miR-34a-5p, hsa-miR-193a-5p, hsa-miR-625-3p, hsa-miR-500a-5p, hsa-miR-362-5p, hsa-miR-127-3p, hsa-miR-769-5p, hsa-miR-196b-5p, hsa-miR-429, hsa-miR-1227-3p, hsa-miR-30d-5p, hsa-miR-455-3p, hsa-miR-296-3p, hsa-miR-93-3p, hsa-miR-128-3p, hsa-miR-497-5p, hsa-miR-26a-5p, hsa-miR-302d-3p, hsa-miR-106b-5p, hsa-miR-29b-3p, hsa-miR-193a-3p, hsa-miR-23a-3p, hsa-miR-107,
hsa-miR-301a-3p, hsa-miR-941, hsa-miR-149-5p, hsa-miR-30b-3p, hsa-miR-211-5p, hsa-miR-877-5p, hsa-miR-339-5p, hsa-miR-181c-5p, hsa-miR-27a-3p, hsa-miR-125b-5p

microRNA set: GO0006366 transcription from rna polymerase ii promoter
